nuclear transport
Mus musculus, miEAA, miRPathDB GO Biological process mature

microRNAs (14):
- mmu-miR-135a-5p
- mmu-miR-135b-5p
- mmu-miR-1a-3p
- mmu-miR-206-3p
- mmu-miR-222-3p
- mmu-miR-23a-3p
- mmu-miR-23b-3p
- mmu-miR-34c-5p
- mmu-miR-449a-5p
- mmu-miR-449b
- mmu-miR-449c-5p
- mmu-miR-511-5p
- mmu-miR-532-5p
- mmu-miR-582-5p
